# Duchenne and Becker Muscular Dystrophy

Organism: Homo sapiens
Source: DisGeNET, curated associations
Class: Disease or Syndrome

Associated genes (5):
- DMD (dystrophin): score 0.40; CTD; 11 papers
- CD4 (CD4 molecule): score 0.30; CTD; 1 papers
- CCL2 (C-C motif chemokine ligand 2): score 0.30; CTD; 1 papers
- TGFB1 (transforming growth factor beta 1): score 0.30; CTD; 1 papers
- POSTN (periostin): score 0.30; CTD; 1 papers

UMLS: C3542021
